ZXDC (ZXD family zinc finger C)
Homo sapiens, ChEA3 tissue library, pancreas

Content: genes co-expressed with the factor in samples of this tissue

Co-expressed genes (300):
ZNF746, TGFBRAP1, PER2, BRD1, AKAP8, PP2D1, POM121, DCAF16, HLF, LMTK2, CRY2, SLC25A25, ZNF687, POM121C, ZNF639, SLC9A8, DHX30, ZSCAN25, EOGT, CRTC3, PTBP2, ARIH2, MIDEAS, CELSR3, ZZEF1,
DUSP8P5, DNAJC5, CLCN6, SULT4A1, FUT5, KLC1, EWSR1, TRIM39, ARHGEF11, KMT2D, DAGLA, TSSK3, ZNF655, CAMK2N2, DIDO1, GPRIN1, RAB11FIP5, SPEN, LEMD2, ZNF142, GAB2, LANCL2, RP1-102E24.6, QRICH1, TADA2B,
GTPBP1, SLC7A1, RP11-6J24.3, HAPSTR1, EP300, DCAF4L1, BRAF, BSN, NR1D1, NR1D2, CASTOR2, DHX35, NUTM2E, CSRNP1, BPNT2, AMPD3, WDR37, MDC1, COG1, PARP6, DNHD1, SUPT6H, CHPF2, MEF2D, RAF1,
KDM5C, HECTD4, ZNF398, MAP3K2, KLHL11, LRRC37B, ZCCHC14, DVL3, PHF12, RP11-428P16.2, UBR4, PEX5, KANSL1, ZNF207, RP11-329J18.4, PDZD8, RBBP6, RP11-631M21.7, MTMR3, GNL1, KATNIP, NUP214, BTAF1, BRPF1, TSPYL2,
TRAPPC10, BTBD18, KLF11, AC004893.10, MAP4K3, KRR1P1, MED26, CRY1, SMG1P1, BCLAF1, RP1-179N16.3, FAM167A, RRP12, JUND, IRF2BP1, SETD1A, NUTM2D, AMBRA1, URGCP, PAK6, STK35, AGAP1, RAB21, ACTG1P3, SFPQ,
AC012358.4, NEBL, CYB5D1, STIMATE-MUSTN1, GMEB2, SF3B2, ELL2, CAMSAP1, FBXL14, NENFP1, PHLPP2, NPM1P26, FRS2, GPATCH2L, ZNF263, RP1-131F15.2, FBXO42, NRF1, RICTOR, FAM168B, CHD2, PCM1, IL13, UCP3, RP11-384K6.6,
CIR1P2, NDUFB5P2, SLC10A5, ZNF700, ZNF275, CIART, PELI2, TMOD1, PPP1R13B, DHX38, LL22NC03-80A10.11, ZC3H12C, ATF4, PHF2, LINGO4, IPPK, ZER1, PHB1P9, SRCAP, SMG1, ZRANB1, AMFR, FOXK1, SMG5, VDAC1P13,
ATP6V0A2, ZSCAN12P1, RPRD1B, TRIM33, ARHGEF28, SCAF8, TLK2, PHC2, ZNF496, CYP2D8P, SCMH1, LINC01347, NPLOC4, TIGD5, TULP4, ATG2B, KCTD18, FAM229A, YTHDF1, SLC23A2, RBSN, IRS2, ZC3H14, SP2, LETM1P2,
PER3, RNF40, MICAL3, NOXRED1, USP30, RP11-291L22.9, SH3GL1P1, TMPPE, SOCS7, VPS39, ASB15, SCN8A, HERC2, WDR33, NCOA6, SACK1F, PMM2, ASH1L, RBM39, GPR135, SEBOX, BCOR, LHFPL4, MAMLD1, PLCD4,
RP11-814E24.3, RP3-403A15.5, PSMD10P1, LATS1, ZNF778, RP11-505K9.4, FOXJ3, DOP1A, FCF1P4, NPC1, ATXN7, EFCC1, WHRN, SMG1P3, MBD1, RP11-448K10.1, RNF220, DSCAM, AC002400.1, RNF150, EAF1, ZDBF2, ERN1, EPC2, WDR19,
RP11-274B21.1, ZNF251, TBC1D9B, FBXO10, CSPG4P11, SCAF4, TMEM39A, PPP6R3, MIEF1, RASGEF1B, ZNF335, GATAD2B, PSMD8P1, ZNF507, LEMD3, CCNL1, NFX1, PCDHB6, RP11-779O18.2, CRTC2, TTLL13, USP19, ZNF516, ZNG1F, DGCR8,
ABCG1, MPP2, STAG3, C2CD2L, CCDC116, ZNF777, RP11-392A14.9, TRAF3, TAF5L, TNRC18P1, WAC, REV1, NUTM2B, SETBP1, RLF, PRPF19, RIPOR1, IP6K1, PGS1, CALM2P2, MED13, ZNF264, GLIS2, FAM135B, GPR75
